positive regulation of peptidyl-lysine acetylation
Homo sapiens, miEAA, miRPathDB GO Biological process mature

microRNAs (10):
- hsa-miR-106a-5p
- hsa-miR-128-3p
- hsa-miR-130a-3p
- hsa-miR-146a-5p
- hsa-miR-182-5p
- hsa-miR-19a-3p
- hsa-miR-21-5p
- hsa-miR-27a-3p
- hsa-miR-29b-3p
- hsa-miR-574-3p
